# U2-type precatalytic spliceosome

Organism: Caenorhabditis elegans
Source: Gene Ontology annotations
Aspect: cellular component
Evidence codes: ISS sequence or structural similarity

A spliceosomal complex that is formed by the recruitment of the preassembled U4/U6.U5 tri-snRNP to the prespliceosome. Although all 5 snRNPs are present, the precatalytic spliceosome is catalytically inactive. The precatalytic spliceosome includes many proteins in addition to those found in the U1, U2 and U4/U6.U5 snRNPs.

Genes annotated directly (2):
- lsm-4 (putative U6 snRNA-associated Sm-like protein LSm4): part of, ISS
- smu-1 (Smu-1 suppressor of mec-8 and unc-52 protein): part of, ISS

Identifier: GO:0071005
Synonyms: major precatalytic spliceosome
Parent terms: is a U2-type spliceosomal complex; is a precatalytic spliceosome
